# dilated cardiomyopathy 3B

Organism: Caenorhabditis elegans
Source: Alliance of Genome Resources disease annotations
Evidence codes: IEA electronic annotation

A dilated cardiomyopathy that has material basis in mutation in the dystrophin (DMD) gene encoding dystrophin on chromosome Xp21.

Associated genes (1):
- dys-1 (Dystrophin;Dystrophin-1): implicated via orthology, IEA based on DMD (Hsa)

Identifier: DOID:0110461
Synonyms: CARDIOMYOPATHY, DILATED, X-LINKED; CMD3B; DMD-associated dilated cardiomyopathy; DMD-related dilated cardiomyopathy; XLCM; X-LINKED CARDIOMYOPATHIES
Parent terms: is a X-linked monogenic disease; is a dilated cardiomyopathy
